Organism: Sus scrofa
Source: Gene Ontology annotations
Aspect: biological process
Evidence codes: IBA biological aspect of ancestor; IEA electronic annotation; ISS sequence or structural similarity

Genes annotated directly (2):
- CCR2 (C-C motif chemokine receptor 2): involved in, IEA
- CCL2 (chemokine (C-C motif) ligand 2): involved in, ISS

Genes annotated directly: involved in, IBA (7):
- CACNG3 (calcium voltage-gated channel auxiliary subunit gamma 3)
- CACNG7 (calcium voltage-gated channel auxiliary subunit gamma 7)
- NPS (neuropeptide S)
- CACNG2 (calcium voltage-gated channel auxiliary subunit gamma 2)
- CACNG8 (calcium voltage-gated channel auxiliary subunit gamma 8)
- CACNG4 (calcium voltage-gated channel auxiliary subunit gamma 4)
- CACNG5 (calcium voltage-gated channel auxiliary subunit gamma 5)

GO term: positive regulation of synaptic transmission, glutamatergic
Any process that activates, maintains or increases the frequency, rate or extent of glutamatergic synaptic transmission, the process of communication from a neuron to another neuron across a synapse using the neurotransmitter glutamate.
Identifier: GO:0051968
Synonyms: up regulation of synaptic transmission, glutamatergic; up-regulation of synaptic transmission, glutamatergic; upregulation of synaptic transmission, glutamatergic
Parent terms: is a positive regulation of synaptic transmission; is a regulation of synaptic transmission, glutamatergic
Regulates: positively regulates synaptic transmission, glutamatergic
